Organism: Danio rerio
Source: Alliance of Genome Resources curated wild-type expression (part 2 of 5)
Aspect: zebrafish anatomy

Genes expressed here, continued:
- nr4a2b: (Larval:Day 5, RNA in situ); (Pharyngula:High-pec, RNA in situ); 3 more
- gnrh3: (Adult, immunohistochemistry) PMID:26157069
- ube2ib: (Pharyngula:Prim-5, RNA in situ) PMID:17035631
- nrp1a: (Pharyngula:Prim-5, RNA in situ) PMID:16110501
- scn4aa: (Adult, RT-PCR) PMID:16830092
- sox10: (Larval:Day 5, RNA in situ) PMID:37091921; (Pharyngula:High-pec, RNA in situ) PMID:15539490; 18 more
- heyl: (Pharyngula:Prim-25, RNA in situ); (Hatching:Long-pec, RNA in situ); 5 more
- sb:cb113 (sb:cb113): (Segmentation:20-25 somites, RNA in situ); (Pharyngula:Prim-5, RNA in situ); 1 more
- elovl1b: (Hatching:Long-pec, RNA in situ); (Pharyngula:High-pec, RNA in situ)
- wu:fq41c07: (Larval:Protruding-mouth, RNA in situ)
- eef1a2: (Adult, western) PMID:31950975
- id:ibd2217 (id:ibd2217): (Pharyngula:Prim-5, RNA in situ)
- neff1: (Pharyngula:Prim-25, RNA in situ); (Segmentation:26+ somites, RNA in situ); 5 more
- lingo1a: (Pharyngula:Prim-5, RNA in situ); (Pharyngula:Prim-15, RNA in situ); 3 more
- dnm2b: (Adult, RT-PCR) PMID:23418470
- celsr2: (Juvenile:Days 30-44, RNA in situ) PMID:35213071; (Pharyngula:Prim-15, RNA in situ) PMID:35213071; 1 more
- col15a1a: (Segmentation:20-25 somites, RNA in situ); (Segmentation:26+ somites, RNA in situ); 1 more
- dnah9: (Pharyngula:Prim-5, RNA in situ); (Segmentation:20-25 somites, RNA in situ); 3 more
- foxo6a: (Pharyngula:Prim-5, RNA in situ) PMID:28154937
- lrrtm1: (Pharyngula:Prim-5, RNA in situ); (Pharyngula:Prim-25, RNA in situ); 5 more
- atxn2 (ataxin 2): (Hatching:Long-pec, RNA in situ) PMID:30165106; (Larval:Protruding-mouth, RNA in situ) PMID:30165106
- rnd1a: (Pharyngula:Prim-25, RNA in situ); (Pharyngula:Prim-15, RNA in situ)
- adcyap1r1b: (Adult, RT-PCR) PMID:31031705
- hoxa9a: (Pharyngula:High-pec, RNA in situ); (Hatching:Long-pec, RNA in situ); 9 more
- slc7a6os: (Pharyngula:Prim-5, RNA in situ) PMID:25803583
- ccnd1 (cyclin D1): (Segmentation:26+ somites, RNA in situ); (Adult, RT-PCR) PMID:24465396; 4 more
- cers6: (Pharyngula:Prim-5, RNA in situ) PMID:23203913
- gria4a: (Pharyngula:Prim-5, RNA in situ) PMID:18224707; (Hatching:Long-pec, RNA in situ) PMID:18224707; 3 more
- hoxd11a: (Hatching:Long-pec, RNA in situ); (Pharyngula:High-pec, RNA in situ)
- uts2a: (Adult, RT-PCR) PMID:18403048; (Adult, RNA in situ) PMID:18403048
- sox1b (SRY-box transcription factor 1b): (Pharyngula:Prim-5, RNA in situ) PMID:30760481
- tmem178bb (transmembrane protein 178Bb): (Pharyngula:Prim-15, RNA in situ); (Pharyngula:Prim-5, RNA in situ); 3 more
- arl6ip1: (Pharyngula:Prim-5, RNA in situ) PMID:19097054
- bcl2a: (Pharyngula:Prim-5, RNA in situ) PMID:22537491
- mpped2: (Segmentation:20-25 somites, RNA in situ); (Hatching:Long-pec, RNA in situ); 3 more
- hs3st1l2: (Pharyngula:Prim-5, RNA in situ) PMID:17075882
- men1: (Pharyngula:Prim-5, RNA in situ) PMID:10818209
- gpm6ba: (Larval:Days 21-29, RNA in situ) PMID:16289898
- fbxw7 (F-box and WD repeat domain containing 7): (Pharyngula:Prim-25, RNA in situ) PMID:22554084
- notch1b: (Pharyngula:Prim-15, RNA in situ) PMID:20466977; (Pharyngula:Prim-15, RNA in situ) PMID:31429823; 3 more
- shhb: (Adult, RT-PCR) PMID:24465396
- hoxc4a: (Pharyngula:Prim-5, RNA in situ); (Segmentation:26+ somites, RNA in situ); 7 more
- scrt2: (Pharyngula:Prim-5, RNA in situ) PMID:21252910; (Pharyngula:Prim-5, RNA in situ) PMID:23516276; 2 more
- olfm1b: (Pharyngula:Prim-5, RNA in situ) PMID:17681890; (Hatching:Long-pec, RNA in situ) PMID:17681890; 1 more
- fundc1: (Pharyngula:Prim-5, RNA in situ); (Segmentation:20-25 somites, RNA in situ); 1 more
- cacnb1: (Pharyngula:Prim-5, RNA in situ) PMID:16368137
- ribc2 (RIB43A domain with coiled-coils 2): (Segmentation:20-25 somites, RNA in situ); (Pharyngula:Prim-5, RNA in situ); 3 more
- ipo5: (Pharyngula:Prim-5, RNA in situ); (Segmentation:26+ somites, RNA in situ); 1 more
- aacs: (Segmentation:20-25 somites, RNA in situ); (Pharyngula:High-pec, RNA in situ); 5 more
- arhgap28 (Rho GTPase activating protein 28): (Segmentation:26+ somites, RNA in situ); (Pharyngula:Prim-15, RNA in situ); 3 more
- pvalb7: (Pharyngula:Prim-5, RNA in situ); (Segmentation:26+ somites, RNA in situ); 3 more
- gja9b: (Adult, RT-PCR) PMID:18649188
- plekhh1: (Segmentation:20-25 somites, RNA in situ); (Pharyngula:Prim-25, RNA in situ); 3 more
- atp1a3b: (Hatching:Pec-fin, RNA in situ) PMID:23400780; (Larval:Protruding-mouth, RNA in situ); 7 more
- gabra5: (Pharyngula:Prim-5, RNA in situ) PMID:29702678
- gipc2: (Pharyngula:High-pec, RNA in situ); (Segmentation:20-25 somites, RNA in situ); 5 more
- fzd7a: (Segmentation:20-25 somites, RNA in situ); (Pharyngula:Prim-5, RNA in situ); 6 more
- slc6a9: (Pharyngula:Prim-5, RNA in situ) PMID:16014722; (Hatching:Long-pec, RNA in situ) PMID:16014722; 1 more
- depdc5: (Pharyngula:Prim-5, RNA in situ) PMID:29761115
- lama5: (Pharyngula:Prim-5, RNA in situ) PMID:21246659; (Hatching:Long-pec, RNA in situ) PMID:21246659; 1 more
- en1b: (Pharyngula:Prim-25, RNA in situ); (Pharyngula:Prim-15, RNA in situ); 5 more
- wu:fb17b11: (Pharyngula:Prim-5, RNA in situ)
- cnrip1a: (Hatching:Long-pec, RNA in situ) PMID:28687732; (Pharyngula:Prim-5, RNA in situ) PMID:28687732
- cfap52 (cilia and flagella associated protein 52): (Pharyngula:Prim-5, RNA in situ) PMID:17394468
- sb:cb846: (Pharyngula:Prim-25, RNA in situ); (Pharyngula:Prim-15, RNA in situ); 3 more
- dachd: (Pharyngula:Prim-25, RNA in situ); (Segmentation:20-25 somites, RNA in situ); 5 more
- zic4: (Pharyngula:Prim-5, RNA in situ); (Pharyngula:Prim-25, RNA in situ); 5 more
- lrrc3: (Segmentation:26+ somites, RNA in situ); (Pharyngula:Prim-25, RNA in situ); 5 more
- stmn2a: (Pharyngula:Prim-5, RNA in situ) PMID:19272335
- lrp4 (low density lipoprotein receptor-related protein 4): (Hatching:Long-pec, RNA in situ) PMID:30327840
- panx1a: (Adult, RT-PCR) PMID:18649188; (Adult, RT-PCR) PMID:24194896; 2 more
- ncapg: (Pharyngula:Prim-5, RNA in situ) PMID:19586528
- pkma: (Hatching:Long-pec, RNA in situ); (Segmentation:20-25 somites, RNA in situ); 6 more
- ret: (Hatching:Long-pec, RNA in situ) PMID:11237470; (Pharyngula:Prim-15, RNA in situ) PMID:11237470; 1 more
- slc39a8: (Larval:Day 5, RNA in situ) PMID:30301978
- hs3st4: (Pharyngula:Prim-5, RNA in situ) PMID:17075882
- insm1a: (Pharyngula:Prim-5, RNA in situ) PMID:28894416
- nr2f1a: (Pharyngula:Prim-5, RNA in situ); (Pharyngula:Prim-5, RNA in situ) PMID:22836912; 3 more
- gja2: (Adult, RT-PCR) PMID:18649188
- hoxc1a: (Segmentation:26+ somites, RNA in situ); (Pharyngula:Prim-15, RNA in situ) PMID:25255084; 7 more
- degs1: (Larval:Day 5, RNA in situ) PMID:30620337
- rbfox1: (Pharyngula:Prim-25, RNA in situ); (Pharyngula:Prim-5, RNA in situ); 4 more
- stmn4l: (Pharyngula:Prim-15, RNA in situ); (Segmentation:20-25 somites, RNA in situ); 3 more
- hoxa9b (homeobox A9b): (Pharyngula:Prim-15, RNA in situ) PMID:41733738
- sipa1l1 (signal-induced proliferation-associated 1 like 1): (Pharyngula:Prim-5, RNA in situ); (Segmentation:20-25 somites, RNA in situ); 1 more
- tal2: (Pharyngula:Prim-5, RNA in situ) PMID:20610488; (Pharyngula:Prim-5, RNA in situ) PMID:30760481
- olig2: (Hatching:Long-pec, RNA in situ) PMID:19253391; (Hatching:Long-pec, RNA in situ) PMID:12167410; 28 more
- hif1ab: (Larval:Protruding-mouth, RNA in situ) PMID:16997637
- pcp4a (Purkinje cell protein 4a): (Juvenile:Days 30-44, RNA in situ) PMID:16506201; (Larval:Days 14-20, RNA in situ) PMID:16506201; 3 more
- sema4d: (Adult, immunohistochemistry) PMID:28347780; (Pharyngula:Prim-5, RNA in situ) PMID:23466355
- ptenb: (Adult, RT-PCR) PMID:24929056; (Pharyngula:Prim-5, RNA in situ) PMID:16193492; 1 more
- rspo3: (Pharyngula:Prim-15, RNA in situ); (Pharyngula:Prim-25, RNA in situ)
- dcc: (Pharyngula:Prim-15, RNA in situ) PMID:21828101; (Pharyngula:Prim-5, RNA in situ) PMID:11677060; 2 more
- kif5ab: (Hatching:Long-pec, RNA in situ) PMID:23684767; (Adult, RT-PCR) PMID:23684767; 1 more
- foxd3: (Larval:Protruding-mouth, RNA in situ) PMID:21965611
- bgnb (biglycan b): (Pharyngula:Prim-25, RNA in situ); (Pharyngula:Prim-15, RNA in situ); 2 more
- palm1b: (Segmentation:26+ somites, RNA in situ); (Pharyngula:Prim-5, RNA in situ); 3 more
- pax3a: (Pharyngula:Prim-5, RNA in situ) PMID:24098141; (Pharyngula:Prim-5, RNA in situ) PMID:21115611; 3 more
- pbx3a (pre-B-cell leukemia homeobox 3a): (Pharyngula:Prim-5, RNA in situ)
- bicra: (Pharyngula:Prim-15, RNA in situ); (Hatching:Long-pec, RNA in situ); 2 more
- gphnb: (Pharyngula:Prim-5, RNA in situ) PMID:20843816; (Hatching:Long-pec, immunohistochemistry) PMID:20843816; 1 more
- aldh16a1: (Segmentation:20-25 somites, RNA in situ); (Pharyngula:Prim-15, RNA in situ); 3 more
- wu:fb19a03: (Pharyngula:Prim-5, RNA in situ); (Pharyngula:Prim-25, RNA in situ)
- cpm: (Pharyngula:Prim-5, RNA in situ); (Segmentation:20-25 somites, RNA in situ); 1 more
- ywhag1: (Pharyngula:Prim-5, RNA in situ) PMID:17127101; (Pharyngula:Prim-5, RNA in situ); 4 more
- pth1r: (Larval:Day 6, RNA in situ) PMID:41406966
- grin1a: (Pharyngula:Prim-5, RNA in situ) PMID:32245827; (Pharyngula:Prim-5, RNA in situ) PMID:16123982; 3 more
- fmr1: (Adult, immunohistochemistry) PMID:15818485; (Hatching:Pec-fin, immunohistochemistry) PMID:15818485
- wu:fq33d10: (Pharyngula:Prim-25, RNA in situ)
- phlda1: (Pharyngula:Prim-5, RNA in situ); (Segmentation:26+ somites, RNA in situ); 1 more
- tcf12: (Pharyngula:Prim-25, RNA in situ); (Pharyngula:High-pec, RNA in situ); 5 more
- sb:cb35: (Pharyngula:Prim-15, RNA in situ); (Pharyngula:Prim-25, RNA in situ)
- cacnb2a (calcium voltage-gated channel auxiliary subunit beta 2a): (Pharyngula:Prim-5, RNA in situ) PMID:19035348
- irx3b: (Hatching:Long-pec, RNA in situ) PMID:16217788; (Pharyngula:Prim-5, RNA in situ) PMID:16217788
- elfn2a: (Pharyngula:Prim-15, RNA in situ); (Hatching:Long-pec, RNA in situ); 3 more
- gsna: (Pharyngula:Prim-15, RNA in situ); (Segmentation:26+ somites, RNA in situ); 5 more
- agrn: (Hatching:Long-pec, RNA in situ) PMID:17110391; (Pharyngula:Prim-25, RNA in situ) PMID:17110391; 6 more
- ccdc24: (Segmentation:20-25 somites, RNA in situ); (Pharyngula:Prim-15, RNA in situ); 3 more
- cd99l2: (Pharyngula:Prim-15, RNA in situ); (Pharyngula:Prim-25, RNA in situ)
- nsd2: (Adult, RT-PCR) PMID:20946879
- selenop: (Pharyngula:High-pec, RNA in situ); (Hatching:Long-pec, RNA in situ); 2 more
- dmxl2: (Segmentation:26+ somites, RNA in situ); (Pharyngula:Prim-5, RNA in situ); 5 more
- lamb1a: (Pharyngula:Prim-5, RNA in situ) PMID:21246659; (Hatching:Long-pec, RNA in situ) PMID:21246659; 1 more
- sult3st4: (Adult, RT-PCR) PMID:24465396
- slc10a4: (Segmentation:20-25 somites, RNA in situ); (Pharyngula:Prim-25, RNA in situ); 6 more
- sox21a: (Pharyngula:Prim-15, RNA in situ); (Segmentation:20-25 somites, RNA in situ); 4 more
- rasgrp3 (RAS guanyl releasing protein 3 (calcium and DAG-regulated)): (Pharyngula:Prim-5, RNA in situ) PMID:19308258
- pnpo: (Adult, RT-PCR) PMID:31616300
- txnb (thioredoxin b): (Pharyngula:Prim-5, RNA in situ); (Segmentation:26+ somites, RNA in situ); 1 more
- dtl: (Segmentation:20-25 somites, RNA in situ); (Segmentation:26+ somites, RNA in situ); 3 more
- pou5f3: (Pharyngula:Prim-5, RNA in situ); (Segmentation:20-25 somites, RNA in situ); 4 more
- ccnb1: (Adult, RT-PCR) PMID:24465396; (Pharyngula:Prim-25, RNA in situ); 1 more
- flrt3: (Pharyngula:Prim-5, RNA in situ); (Segmentation:20-25 somites, RNA in situ); 1 more
- tfap2a (transcription factor AP-2 alpha): (Segmentation:20-25 somites, RNA in situ); (Hatching:Long-pec, RNA in situ); 5 more
- ift46: (Pharyngula:Prim-5, RNA in situ) PMID:25722189
- rgcc: (Pharyngula:Prim-5, RNA in situ); (Segmentation:26+ somites, RNA in situ); 1 more
- elmo3: (Pharyngula:Prim-5, RNA in situ); (Pharyngula:Prim-25, RNA in situ); 3 more
- oprd1a: (Pharyngula:Prim-5, RNA in situ); (Pharyngula:Prim-25, RNA in situ); 3 more
- sash1a: (Pharyngula:Prim-5, RNA in situ) PMID:37741309
- kera: (Hatching:Long-pec, RNA in situ) PMID:17965408
- slc1a4 (solute carrier family 1 member 4): (Pharyngula:Prim-15, RNA in situ); (Pharyngula:Prim-25, RNA in situ)
- gsx1: (Hatching:Long-pec, RNA in situ) PMID:36184733; (Pharyngula:Prim-5, RNA in situ) PMID:36184733; 4 more
- pcdh19 (protocadherin 19): (Pharyngula:Prim-25, RNA in situ) PMID:19757381; (Pharyngula:Prim-5, RNA in situ) PMID:19757381; 1 more
- prkcaa: (Larval:Day 5, RNA in situ) PMID:29341136; (Larval:Protruding-mouth, RNA in situ) PMID:29341136; 7 more
- rassf7b: (Segmentation:20-25 somites, RNA in situ); (Segmentation:26+ somites, RNA in situ); 3 more
- gabra4: (Segmentation:26+ somites, RNA in situ); (Segmentation:20-25 somites, RNA in situ); 3 more
- aurka: (Hatching:Long-pec, RNA in situ) PMID:23351126; (Pharyngula:Prim-5, RNA in situ) PMID:23351126
- myt1a: (Pharyngula:Prim-5, RNA in situ) PMID:38850245; (Pharyngula:Prim-25, RNA in situ) PMID:38850245
- adamts3: (Pharyngula:Prim-25, RNA in situ) PMID:32483144; (Pharyngula:Prim-5, RNA in situ) PMID:23754985; 1 more
- ccn2a: (Adult, RNA in situ) PMID:27811277
- galr2b: (Larval:Protruding-mouth, RNA in situ) PMID:27315774
- mpz: (Segmentation:20-25 somites, RNA in situ); (Larval:Protruding-mouth, RNA in situ) PMID:25255244; 12 more
- smad9: (Pharyngula:Prim-5, RNA in situ); (Segmentation:20-25 somites, RNA in situ); 3 more
- atp1b3a: (Segmentation:26+ somites, RNA in situ); (Pharyngula:Prim-25, RNA in situ); 4 more
- polr2d: (Hatching:Long-pec, RNA in situ) PMID:32764610; (Pharyngula:Prim-5, RNA in situ) PMID:32764610
- robo3: (Segmentation:14-19 somites, RNA in situ) PMID:16129585; (Segmentation:26+ somites, RNA in situ) PMID:16129585; 6 more
- kif15: (Segmentation:26+ somites, RNA in situ); (Segmentation:20-25 somites, RNA in situ); 3 more
- nup214: (Adult, RT-PCR) PMID:31186352
- npy1r (neuropeptide Y receptor Y1): (Adult, RNA in situ) PMID:34363807; (Adult, RT-PCR) PMID:34363807
- im:7145949: (Segmentation:26+ somites, RNA in situ); (Pharyngula:Prim-25, RNA in situ); 5 more
- zic1: (Pharyngula:High-pec, RNA in situ); (Pharyngula:Prim-5, RNA in situ) PMID:23869555; 7 more
- ywhaba: (Pharyngula:Prim-5, RNA in situ) PMID:17127101
- scn8ab: (Adult, RT-PCR) PMID:16830092; (Hatching:Pec-fin, RNA in situ) PMID:16615064
- rtn4a: (Adult, RT-PCR) PMID:15858203
- drd3: (Pharyngula:Prim-5, RNA in situ) PMID:15188433; (Hatching:Long-pec, RNA in situ) PMID:15188433
- slitrk1: (Larval:Protruding-mouth, RNA in situ) PMID:24123428
- spata18: (Pharyngula:Prim-15, RNA in situ); (Pharyngula:Prim-25, RNA in situ)
- nr6a1b: (Segmentation:20-25 somites, RNA in situ); (Pharyngula:Prim-5, RNA in situ) PMID:41733738; 4 more
- calm1a: (Segmentation:26+ somites, RNA in situ); (Pharyngula:High-pec, RNA in situ); 5 more
- c2cd4a: (Pharyngula:Prim-15, RNA in situ) PMID:33492421
- nox1: (Pharyngula:Prim-25, RNA in situ) PMID:26662995; (Hatching:Long-pec, RNA in situ) PMID:26662995; 1 more
- znf488: (Hatching:Long-pec, RNA-seq) PMID:32680935; (Hatching:Long-pec, RNA in situ) PMID:18231586; 8 more
- glrbb: (Hatching:Long-pec, RNA in situ) PMID:15928085; (Hatching:Long-pec, RNA in situ) PMID:30323738; 1 more
- ptpn12: (Pharyngula:Prim-5, RNA in situ); (Segmentation:20-25 somites, RNA in situ); 3 more
- sox3: (Hatching:Long-pec, RNA in situ); (Pharyngula:High-pec, RNA in situ); 8 more
- mir133b: (Adult, RNA in situ) PMID:21447094
- calm2b: (Pharyngula:Prim-15, RNA in situ); (Pharyngula:Prim-25, RNA in situ)
- ywhabb: (Pharyngula:Prim-5, RNA in situ) PMID:17127101
- epha4a: (Pharyngula:Prim-25, RNA in situ); (Pharyngula:Prim-15, RNA in situ)
- meis1a: (Pharyngula:Prim-25, RNA in situ); (Pharyngula:Prim-5, RNA in situ); 3 more
- sb:cb319 (sb:cb319): (Segmentation:26+ somites, RNA in situ); (Pharyngula:Prim-5, RNA in situ); 1 more
- wnt4: (Segmentation:20-25 somites, RNA in situ); (Pharyngula:Prim-5, RNA in situ); 1 more
- thsd7aa: (Hatching:Long-pec, RNA in situ) PMID:21520329; (Pharyngula:Prim-15, RNA in situ) PMID:21520329
- pabpc1b: (Pharyngula:Prim-25, RNA in situ); (Pharyngula:Prim-15, RNA in situ)
- nptnb: (Segmentation:26+ somites, RNA in situ); (Pharyngula:Prim-5, RNA in situ); 5 more
- pitpnaa: (Pharyngula:Prim-25, RNA in situ); (Pharyngula:Prim-15, RNA in situ)
- wt1a: (Larval:Protruding-mouth, RNA in situ) PMID:32357958; (Hatching:Long-pec, RNA in situ) PMID:35087838
- ackr3a (atypical chemokine receptor 3a): (Pharyngula:Prim-5, RNA in situ) PMID:31156639
- dnai7: (Segmentation:26+ somites, RNA in situ); (Pharyngula:Prim-5, RNA in situ); 1 more
- celsr3: (Juvenile:Days 30-44, RNA in situ) PMID:35213071; (Pharyngula:Prim-15, RNA in situ) PMID:35213071; 1 more
- rtn3: (Adult, RT-PCR) PMID:15858203
- lypd6: (Segmentation:26+ somites, RNA in situ); (Segmentation:20-25 somites, RNA in situ); 1 more
- hjurp: (Pharyngula:Prim-15, RNA in situ); (Pharyngula:Prim-25, RNA in situ)
- zfyve26: (Adult, RT-PCR) PMID:22801083
- ptbp1b: (Pharyngula:Prim-5, RNA in situ); (Segmentation:26+ somites, RNA in situ); 1 more
- sall3b: (Pharyngula:Prim-25, RNA in situ) PMID:38850245; (Pharyngula:Prim-5, RNA in situ) PMID:38850245
- ctslb: (Hatching:Long-pec, RNA-seq) PMID:41650465
- slc25a12: (Pharyngula:Prim-15, RNA in situ); (Pharyngula:Prim-5, RNA in situ); 3 more
- dpt: (Adult, RNA in situ) PMID:23266816; (Adult, RT-PCR) PMID:23266816
- lrrc23: (Segmentation:26+ somites, RNA in situ); (Segmentation:20-25 somites, RNA in situ); 2 more
- id:ibd2249: (Pharyngula:Prim-5, RNA in situ)
- wnt4b (wingless-type MMTV integration site family, member 4b): (Adult, RT-PCR) PMID:24465396
- mcoln1b: (Pharyngula:Prim-25, RNA in situ) PMID:23585356
- ca2: (Pharyngula:Prim-5, RNA in situ); (Pharyngula:High-pec, RNA in situ); 5 more
- mnx1: (Pharyngula:Prim-25, RNA in situ) PMID:15063174; (Pharyngula:Prim-25, RNA in situ) PMID:19422819; 4 more
- panx1b: (Adult, RT-PCR) PMID:24194896
- camk2d2: (Pharyngula:Prim-15, RNA in situ); (Segmentation:20-25 somites, RNA in situ); 6 more
- nkx1-2a: (Pharyngula:High-pec, RNA in situ); (Hatching:Long-pec, RNA in situ); 3 more
- prtgb (protogenin homolog b (Gallus gallus)): (Pharyngula:Prim-25, RNA in situ) PMID:16881056; (Pharyngula:Prim-5, RNA in situ) PMID:16881056
- dnajc6: (Pharyngula:Prim-5, RNA in situ) PMID:20082716
- hoxb6b: (Pharyngula:High-pec, RNA in situ); (Pharyngula:Prim-15, RNA in situ); 6 more
- fabp4b: (Adult, RNA in situ) PMID:18445037
- cad: (Segmentation:20-25 somites, RNA in situ); (Pharyngula:Prim-5, RNA in situ); 1 more
- pola1: (Segmentation:20-25 somites, RNA in situ); (Pharyngula:Prim-5, RNA in situ); 1 more
- gjc4b: (Segmentation:20-25 somites, RNA in situ); (Segmentation:26+ somites, RNA in situ); 1 more
- pcnt: (Pharyngula:Prim-15, RNA in situ); (Pharyngula:Prim-25, RNA in situ); 3 more
- ccna2: (Pharyngula:Prim-15, RNA in situ); (Segmentation:26+ somites, RNA in situ); 3 more
- negr1: (Pharyngula:Prim-5, RNA in situ) PMID:38540422
- gmnn: (Pharyngula:Prim-15, RNA in situ); (Pharyngula:Prim-25, RNA in situ); 3 more
- prickle1b: (Pharyngula:Prim-15, RNA in situ); (Pharyngula:Prim-25, RNA in situ); 3 more
- map1lc3a: (Pharyngula:Prim-5, RNA in situ); (Segmentation:26+ somites, RNA in situ); 1 more
- greb1l: (Pharyngula:Prim-5, RNA in situ) PMID:16888327
- dapl1b.1: (Pharyngula:Prim-25, RNA in situ); (Segmentation:26+ somites, RNA in situ); 3 more
- slc2a8: (Pharyngula:Prim-5, RNA in situ); (Segmentation:20-25 somites, RNA in situ); 1 more
- cdc14aa: (Pharyngula:Prim-5, RNA in situ); (Segmentation:20-25 somites, RNA in situ); 1 more
- plcd3a: (Hatching:Long-pec, RNA in situ) PMID:32312952
- nos1: (Pharyngula:Prim-15, RNA in situ) PMID:21159953; (Hatching:Pec-fin, immunohistochemistry) PMID:21159953; 7 more
- im:7159004: (Pharyngula:Prim-15, RNA in situ); (Pharyngula:Prim-25, RNA in situ)
- schip1: (Segmentation:20-25 somites, RNA in situ); (Segmentation:26+ somites, RNA in situ); 1 more
- sox1a: (Segmentation:26+ somites, RNA in situ); (Pharyngula:Prim-5, RNA in situ) PMID:30760481; 4 more
- zic3: (Pharyngula:Prim-25, RNA in situ); (Segmentation:20-25 somites, RNA in situ); 5 more
- rab11fip5b: (Larval:Day 4, RNA in situ) PMID:32973079
- nkx1-2b: (Larval:Day 5, RNA in situ); (Segmentation:26+ somites, RNA in situ); 6 more
- rbp5: (Pharyngula:Prim-15, RNA in situ); (Hatching:Long-pec, RNA in situ); 5 more
- bcat1: (Pharyngula:Prim-5, RNA in situ); (Segmentation:26+ somites, RNA in situ); 1 more
- dlc: (Pharyngula:Prim-25, RNA in situ); (Segmentation:20-25 somites, RNA in situ); 3 more
- epha4b: (Pharyngula:Prim-5, RNA in situ)
- cntn1b: (Adult, RT-PCR) PMID:15691716; (Larval:Day 5, RNA in situ) PMID:15691716
- si:dkey-56m19.5: (Pharyngula:Prim-5, RNA in situ); (Pharyngula:Prim-25, RNA in situ); 3 more
- si:ch211-222l21.1: (Pharyngula:Prim-25, RNA in situ); (Hatching:Long-pec, RNA in situ); 1 more
- smc4 (structural maintenance of chromosomes 4): (Pharyngula:Prim-15, RNA in situ); (Pharyngula:Prim-25, RNA in situ)
- p2rx7: (Pharyngula:Prim-5, RNA in situ) PMID:21636640; (Hatching:Long-pec, RNA in situ) PMID:21636640
- gad2: (Pharyngula:Prim-5, RNA in situ) PMID:18761336; (Pharyngula:Prim-5, RNA in situ) PMID:26896392; 2 more
- scrt1a: (Segmentation:20-25 somites, RNA in situ); (Larval:Protruding-mouth, RNA in situ) PMID:21448584; 7 more
- ccl25b: (Adult, RNA in situ) PMID:22842207
- rtn1a: (Adult, RT-PCR) PMID:15858203; (Pharyngula:Prim-5, RNA in situ); 1 more
- lipg: (Pharyngula:Prim-15, RNA in situ); (Segmentation:20-25 somites, RNA in situ); 3 more
- oxr1b: (Adult, RT-PCR) PMID:34111665; (Hatching:Long-pec, RNA in situ) PMID:34111665; 3 more
- ek1: (Segmentation:26+ somites, RNA in situ); (Pharyngula:Prim-5, RNA in situ); 1 more
- gria1a (glutamate ionotropic receptor AMPA type subunit 1a): (Pharyngula:Prim-5, RNA in situ) PMID:18224707; (Hatching:Long-pec, RNA in situ) PMID:18224707
- sb:cb11: (Segmentation:20-25 somites, RNA in situ); (Segmentation:26+ somites, RNA in situ); 1 more
- prdm5: (Larval:Days 14-20, RNA in situ) PMID:19169355
- cacna1ab: (Hatching:Long-pec, RNA in situ) PMID:22490555
- tfg: (Pharyngula:Prim-5, RNA in situ) PMID:35986567
- fscn1a: (Pharyngula:Prim-5, RNA in situ) PMID:27545838; (Hatching:Long-pec, RNA in situ); 3 more
- znf804a (zinc finger protein 804A): (Pharyngula:Prim-5, RNA in situ) PMID:38850245; (Pharyngula:Prim-25, RNA in situ) PMID:38850245
- axin2 (axin 2 (conductin, axil)): (Segmentation:20-25 somites, RNA in situ); (Pharyngula:Prim-15, RNA in situ); 4 more
- gdf6a (growth differentiation factor 6a): (Pharyngula:Prim-5, RNA in situ) PMID:22898304; (Pharyngula:Prim-25, RNA in situ); 1 more
- id:ibd3350: (Pharyngula:Prim-5, RNA in situ)
- kdm1a: (Pharyngula:Prim-5, RNA in situ) PMID:25337119; (Larval:Protruding-mouth, RNA in situ) PMID:25337119; 1 more
- etv5b: (Pharyngula:Prim-15, RNA in situ); (Pharyngula:Prim-25, RNA in situ); 6 more
- rspo1: (Hatching:Long-pec, RNA-seq) PMID:41650465
- csgalnact1a: (Larval:Protruding-mouth, RNA in situ) PMID:23703795
- sb:eu606: (Hatching:Long-pec, RNA in situ); (Larval:Day 5, RNA in situ); 6 more
- glra2: (Hatching:Long-pec, RNA in situ) PMID:30323738; (Pharyngula:Prim-5, RNA in situ) PMID:26370147
- pik3r3b: (Segmentation:20-25 somites, RNA in situ); (Pharyngula:Prim-5, RNA in situ); 3 more
- chodl (chondrolectin): (Pharyngula:High-pec, RNA in situ); (Hatching:Long-pec, RNA in situ); 1 more
- recql: (Segmentation:20-25 somites, RNA in situ); (Pharyngula:Prim-5, RNA in situ); 1 more
- grk4: (Hatching:Long-pec, RNA in situ) PMID:36810260; (Pharyngula:Prim-5, RNA in situ) PMID:36810260
- nrf1: (Pharyngula:Prim-5, RNA in situ) PMID:9778497
- fibinb: (Pharyngula:Prim-15, RNA in situ); (Segmentation:26+ somites, RNA in situ); 3 more
- slc5a7a: (Larval:Protruding-mouth, RNA in situ) PMID:32948826; (Larval:Day 6, RNA in situ) PMID:32948826; 1 more
- foxb1b (forkhead box B1b): (Pharyngula:Prim-5, RNA in situ); (Pharyngula:Prim-5, RNA in situ) PMID:38850245; 10 more
- stmn4: (Segmentation:20-25 somites, RNA in situ); (Segmentation:26+ somites, RNA in situ); 2 more
- ctsf: (Segmentation:26+ somites, RNA in situ); (Pharyngula:Prim-5, RNA in situ); 5 more
- abat: (Hatching:Long-pec, RNA in situ); (Pharyngula:Prim-15, RNA in situ); 2 more
- meis1b: (Segmentation:26+ somites, RNA in situ); (Hatching:Long-pec, RNA in situ) PMID:23559552; 8 more
- tmem163a: (Hatching:Long-pec, RNA in situ) PMID:35455965
- diras1a: (Hatching:Long-pec, RNA in situ) PMID:26635085; (Pharyngula:Prim-25, RNA in situ) PMID:26635085
- sall2: (Pharyngula:Prim-25, RNA in situ); (Hatching:Long-pec, RNA in situ); 5 more
- sb:cb222: (Segmentation:26+ somites, RNA in situ); (Segmentation:20-25 somites, RNA in situ); 1 more
- sst1.1: (Segmentation:20-25 somites, RNA in situ); (Pharyngula:Prim-5, RNA in situ); 3 more
- npy8ar: (Hatching:Pec-fin, RNA in situ) PMID:15891072
- pde6hb: (Adult, RT-PCR) PMID:24465396
- vcp: (Larval:Day 4, RNA in situ) PMID:39316141
- sox2: (Pharyngula:Prim-5, RNA in situ) PMID:25959397; (Pharyngula:Prim-5, RNA in situ); 15 more
- rnd3a: (Segmentation:20-25 somites, RNA in situ); (Pharyngula:Prim-5, RNA in situ); 1 more
- tacr1b (tachykinin receptor 1b): (Pharyngula:Prim-5, RNA in situ) PMID:23256992; (Hatching:Long-pec, RNA in situ) PMID:23256992
- nr6a1a: (Pharyngula:Prim-5, RNA in situ) PMID:41733738
- lingo1b: (Segmentation:20-25 somites, RNA in situ); (Segmentation:26+ somites, RNA in situ); 1 more
- clmpa: (Hatching:Long-pec, RNA in situ) PMID:26420894; (Pharyngula:Prim-5, RNA in situ) PMID:26420894
- dpf3 (double PHD fingers 3): (Larval:Protruding-mouth, RNA in situ) PMID:18765789; (Pharyngula:Prim-25, RNA in situ) PMID:18765789
- lmo1: (Pharyngula:Prim-5, RNA in situ); (Segmentation:26+ somites, RNA in situ); 3 more
- stil: (Pharyngula:Prim-5, RNA in situ) PMID:23166330
- chl1a: (Hatching:Long-pec, RNA in situ) PMID:32902807
- fus (FUS DNA/RNA binding protein): (Pharyngula:Prim-5, RNA in situ) PMID:21829392
- msmo1: (Juvenile:Days 45-89, RNA in situ) PMID:32430393
- reln: (Larval:Day 4, RNA in situ) PMID:40798876; (Larval:Day 4, RT-PCR) PMID:40798876; 12 more
- tbx2b: (Pharyngula:High-pec, RNA in situ); (Pharyngula:Prim-5, RNA in situ); 5 more
- adgrb1a: (Larval:Protruding-mouth, RNA in situ); (Hatching:Long-pec, RNA in situ)
- nptx2a: (Hatching:Long-pec, RNA in situ) PMID:25466900; (Pharyngula:Prim-5, RNA in situ) PMID:25466900; 1 more
- ptena: (Pharyngula:Prim-5, RNA in situ) PMID:16193492; (Adult, RT-PCR) PMID:24929056; 3 more
- foxd7: (Hatching:Long-pec, RNA in situ) PMID:31917260; (Larval:Protruding-mouth, RNA in situ) PMID:31917260; 1 more

Structure: spinal cord
Identifier: ZFA:0000075
Synonyms: medulla spinalis
Parent terms: is a anatomical entity; is a cavitated compound organ; part of central nervous system
Child terms with annotated genes: dorsal funiculus (2); lateral funiculus (2); ventral funiculus (5); dorsal horn spinal cord (7); ventral horn spinal cord (6); spinal cord interneuron (88); floor plate spinal cord region (35); central canal (19); lateral wall spinal cord (1); roof plate spinal cord region (7); spinal neuromere (1); spinal nerve root (6)
